Organism: Mus musculus (genes given as human orthologs)
Source: Harmonizome dataset MPO Gene-Phenotype Associations
Set type: phenotype
Association: gene-phenotype associations from phenotyping studies of knockout mice
Measurement: association by various assays depending on phenotype

Genes (9):
SGCA, FST, FLNC, FOXJ3, SELENON, STAC3, NFATC3, KY, FKRP

Gene set: abnormal extensor digitorum longus morphology
any structural anomaly of the penniform muscle of the lateral front part of the leg responsible for extension of the toes and dorsiflexion of the ankle (Mammalian Phenotype Ontology, MP_0004246)
Link: http://www.informatics.jax.org/searches/Phat.cgi?id=MP:0004246
